nuclear RNA export factor complex
Sus scrofa, Gene Ontology annotations

A protein complex that contains two proteins (know in several organisms, including Drosophila, as NXF1 and NXF2) and is required for the export of the majority of mRNAs from the nucleus to the cytoplasm; localized in the nucleoplasm and at both the nucleoplasmic and cytoplasmic faces of the nuclear pore complex; shuttles between the nucleus and the cytoplasm.

Identifier: GO:0042272
Synonyms: Mex67-Mtr2 complex; NXF1-NXT1 complex; TAP-p15 complex
Parent terms: is a nuclear protein-containing complex
Aspect: cellular component
Evidence codes: IEA electronic annotation

Genes annotated directly (2):
- NXF1 (nuclear RNA export factor 1): part of, IEA
- NXT1 (nuclear transport factor 2 like export factor 1): part of, IEA
